Transcription factor: NFKB1 (nuclear factor kappa B subunit 1)
Species: Homo sapiens
Database: ChEA3 tissue library, liver
Content: genes co-expressed with the factor in samples of this tissue

Co-expressed genes (300):
STAB2, CHORDC1, NPAP1P6, HSPH1, DNAJA4, REL, GOT2P1, RP11-39E3.4, DNAJB6, RP4-633H17.2, TCF4, SMG1P1, ARIH1, AP000769.1, MARK2P6, HNRNPH1, JMJD1C, CNKSR3, SMG1, BLOC1S6, STAB1, SH2D4B, RP11-39E3.5, MACF1, SMG1P3,
HSPD1, NPM1P24, AOX2P, RPL3P6, HIVEP2, SFPQ, KDM6B, RAG1, NFKBID, MARK3P3, RBPMS2P1, DNTT, TMEM45A, MORC4, SLC24A1, ATP5PDP4, ARID1B, RP11-631M6.3, RP11-43D4.2, ARHGEF7, UBR4, HERC1, RP11-403N16.5, FLYWCH1P1, TRA2B,
ZEB2, DENND4A, CHD2, MSI2, CTD-2396E7.7, NUP98, RP1-168P16.3, ZNF70P1, ASTL, STARD9, RPAP2, RP11-361M10.3, PPP1R16B, USP36, CFLAR, PPP1R26P1, HSP90AA1, MARK2P8, MARK2P17, RAPGEF5, NONOP2, GPATCH2L, AC007253.1, RPL7P7, ATP2C1,
CYB5D1, PLEKHG1, CEP295NL, GSTO2, HLA-DQA1, NFKB2, ANKRD28, MDM4, NANOGP9, AC013474.4, NIBAN3, FAM241A, REV3L, KMT2E, RXFP4, RGPD1, RP11-274J7.3, KMT2A, GSTM3P2, SOD2, DDX3X, TRBV12-1, MIPOL1, HSPA1A, RP5-1041C10.3,
RASGRP3, AGO3, DGKE, BTBD18, BEND4, RP11-486B10.4, PEAK1, HNRNPA2B1, NOPCHAP1, CRLF2, WDFY4, FUS, RP1-224A6.8, RP11-16E23.4, DENND5A, KMT2C, SMG1P5, PSME4, RP11-183E9.2, CIITA, RTP5, GS1-111G14.1, KPNA5, ANKRD36C, EBF1,
ANKLE2, RSRC2, AGPAT4, HIVEP1, ICAM1, NANOGP2, ATP9B, PLEKHG2, LRRTM2, CHD1, PTPRE, ICOSLG, EGFEM1P, NFATC1, ATRNL1, ITPKB, MYCBP2, PAX5, IRF1, KIAA1328, ZC3HAV1, NBPF9, BBS5, AC109344.1, DENND3,
RP11-27M5.1, FRK, INTS6L, OGT, TBC1D8B, GPBP1, SFT2D2, GNA15, SHANK3, RP11-1006G14.5, RP11-188C12.2, SPATA31G1, WDPCP, TATDN1P1, FAM13B, RDH13, CYLD, TRPM5, SH2B3, PGS1, ITPRIP, SKINT1L, EWSR1, FOSL2, HDC,
RBM39, RP11-709A23.2, MSANTD1, SSH1, IL3RA, UBR1, CDK17, MTND3P8, ACOT11, RPS16P5, AC073410.1, RPL21P23, NOTCH1, BAZ1A, ARID4B, KCNH4, MCTP2, UBR5, IZUMO1, HECW2, FCHSD2, NBPF19, KCNJ14, RP11-138A23.1, SMG1P4,
STAG3L2, RP11-397P13.6, RP11-325P15.1, RP11-1070B7.3, USP6, ARHGAP26, AC124914.3, INTS6, SMCHD1, MYO15B, ZNF207, ILF3, RP11-81B23.1, NKTR, PCSK7, OPN1MW3, DLC1, NBPF2P, PTPRB, RP11-558F24.2, POLE, SHISA9, SON, MRNIP, RP11-44D5.1,
CNOT7P1, KLC1, BAHCC1, ATP8B4, RRP12, GNAI3, RGPD5, ZNF460, PDE4B, VPS13C, CLK1, WDFY2, BIRC6, ZBTB2, TRIM73, PSD, TVP23A, CTB-147N14.7, PYGM, RPS6KA5, EIF5, AC010240.2, PLEKHM1P1, CCDC171, ACSM6,
ZSWIM6, FKBP6, TSPOAP1, NBPF10, ZFC3H1, CCDC144BP, GABPB1, FBXO11, NPIPB9, ITSN2, AC255361.1, DOCK2, RP1-47A17.1, ASTN2, HNRNPA1P68, SRRM2, TOP2B, ATG16L2, SCN3B, PRDM8, RPS3AP32, RASSF2, RBM5, BRAF, RP11-314A15.3,
MAP4K2, SEMA4A, PGAM1P10, RP11-117N2.2, ANKRD36, MPV17L, ATP8A2P2, TULP2, PROX2, AC010287.1, ITPR1, ANKRD44, NR4A3, SREK1, LRBA, ZNF451, SH3TC1, RP3-453I5.2, OTUD4, HSPA1B, CLEC4M, SBNO2, RELT, AC092881.1, ZNF445
